Prostate_Handayani06_57genes
Homo sapiens, GeneSigDB

Table 2 Classification of genes in PC-3 cells significantly altered by 48 h of exposure to 200 mg/L ISF compared with cells treated
with DMSO vehicle alone* Genes in PC-3 cells whose expressions were significantly altered after 48 h exposure to 200 mg/L ISF  compared with DMSO vehicle alone  were classified according to their ontological/biological function. Changes in gene expression were deemed significantly different from controls (P < 0.05) based on multiple criteria  as described in Materials and Methods.

Tissue: Prostate
Study organism: Human
Platform: affy_U133A
Source paper: PMID 16365062, table21

Genes (53):
H3C4 SQLE AOX1 DPP4 F12 MMP13 SCD RSL1D1 NPC2 IGFBP5 SQSTM1 ANP32A PTX3 ALDH1A3 PLPP3 IRF7 LIF FST TFCP2 COL6A3 IL27RA ACSL3 GSTZ1 ARHGEF1 SPARC
PXN TUFT1 FN1 COL13A1 MGST3 TMX4 INSIG1 CCN3 CXCL8 TM7SF2 INHBA TM4SF1 ITGB2 APOBEC3G HPGD IGFBP3 H2AC4 LDLR NTSR1 COL1A1 NOX5 NQO1 H2BC21 CDKN1A H1-2
JUNB DNAJB6 H3C10
